Progenitor cell, Liver, Intrahepatic cholangiocarcinoma
Mus musculus, CellMarker 2.0

Cell Ontology: CL:0011026
Papers: Yap-Sox9 signaling determines hepatocyte plasticity and lineage-specific hepatocarcinogenesis. Journal of hepatology 2021 (PMID 34793870)
Tissue: Liver
Condition: Intrahepatic cholangiocarcinoma

Marker genes (1):
- Sox9 (SRY (sex determining region Y)-box 9): experiment (PMID 34793870)
